negative regulation of oxidative stress-induced cell death
Homo sapiens, Harmonizome dataset GO Biological Process Annotations

Any process that stops, prevents or reduces the frequency, rate or extent of oxidative stress-induced cell death. (Gene Ontology, GO_1903202)

Link: http://amigo.geneontology.org/amigo/term/GO:1903202
Set type: biological process
Association: gene-biological process associations from curated gene annotations
Measurement: association by literature curation

Genes (28):
- SOD2 (superoxide dismutase 2)
- PINK1 (PTEN induced kinase 1)
- NOL3 (nucleolar protein 3)
- HTRA2 (HtrA serine peptidase 2)
- NONO (non-POU domain containing octamer binding)
- VNN1 (vanin 1)
- TRAP1 (TNF receptor associated protein 1)
- GPX1 (glutathione peroxidase 1)
- PYCR1 (pyrroline-5-carboxylate reductase 1)
- AKT1 (AKT serine/threonine kinase 1)
- MET (MET proto-oncogene, receptor tyrosine kinase)
- GPR37L1 (G protein-coupled receptor 37 like 1)
- TXN (thioredoxin)
- MAPK7 (mitogen-activated protein kinase 7)
- NME5 (NME/NM23 family member 5)
- PRKN (parkin RBR E3 ubiquitin protein ligase)
- PARK7 (Parkinsonism associated deglycase)
- NFE2L2 (NFE2 like bZIP transcription factor 2)
- GPR37 (G protein-coupled receptor 37)
- SIRT1 (sirtuin 1)
- INS (insulin)
- HIF1A (hypoxia inducible factor 1 subunit alpha)
- RACK1 (receptor for activated C kinase 1)
- BAG5 (BAG cochaperone 5)
- HSPB1 (heat shock protein family B (small) member 1)
- LRRK2 (leucine rich repeat kinase 2)
- ATF4 (activating transcription factor 4)
- HGF (hepatocyte growth factor)
